# tRNA export from nucleus

Organism: Mus musculus
Source: Gene Ontology annotations
Aspect: biological process
Evidence codes: IEA electronic annotation; ISO sequence orthology

The directed movement of tRNA from the nucleus to the cytoplasm.

Genes annotated directly (2):
- Xpot (exportin, tRNA (nuclear export receptor for tRNAs)): involved in, IEA; ISO
- Ssb (small RNA binding exonuclease protection factor La): involved in, IEA; ISO

Identifier: GO:0006409
Synonyms: tRNA export from cell nucleus; tRNA export out of nucleus; tRNA transport from nucleus to cytoplasm; tRNA-nucleus export
Parent terms: is a RNA export from nucleus; is a tRNA transport
Child terms with annotated genes: tRNA re-export from nucleus (1)
